Organism: Rattus norvegicus
Source: Gene Ontology annotations
Aspect: molecular function
Evidence codes: IEA electronic annotation

Genes annotated directly (1):
- Slc6a2 (solute carrier family 6 member 2): enables, IEA

GO term: neurotransmitter:sodium symporter activity
Enables the transfer of a solute or solutes from one side of a membrane to the other according to the reaction: neurotransmitter(out) + Na+(out) = neurotransmitter(in) + Na+(in).
Identifier: GO:0005328
Synonyms: sodium/neurotransmitter symporter activity
Parent terms: is a neurotransmitter transmembrane transporter activity; is a solute:sodium symporter activity
